PTF1A (pancreas associated transcription factor 1a)
Homo sapiens, ChIP-Atlas target genes

Method: ChIP-seq peaks within 5 kb of the transcription start site, averaged over public experiments; at most 1,000 genes are listed

Genes ranked by mean peak score (1000):
NPHS1, KIRREL2, MECOM, CPA1, PFKFB4, TMBIM1, ZNF385B, IQSEC3, RBM17, NOTCH1, CRYAB, C11orf52, KCNK3, TNFRSF19, PDX1, MTRNR2L8, MTRNR2L2, MSH3, DHFR, CPA2, TEF, ZNF710, CTBP2, MACC1, TNNT2,
MTRNR2L1, SLC2A14, EXOC7, RGPD2, RGPD1, RBPJL, MATN4, FGD4, CMIP, TKT, SV2A, STIM2, ZBTB18, ARHGAP24, EVA1A, KDM6B, XKR4, HYCC1, N4BP2L1, TIFA, MICAL3, FUNDC2, F8, MRTFB, DPEP3,
CCDC13, MGST2, FADD, SGK3, NES, ILF3, TCF7L2, SMAD3, PAX6, ASIC4, SAMTOR, ZMYND8, SLC15A3, RHOV, SPINK1, BCAS4, MPV17L, H4C13, H3C11, BACE1, ADAM30, PHGDH, LHFPL7, PLXNA2, DLX4,
RBL1, CAAP1, APOBEC3B, CELF4, IGFBP3, CMTM5, MIOS, ZDHHC17, SH3RF1, LEFTY1, CCDC110, TBC1D17, AKT1S1, DNASE1, GTPBP4, RFPL2, FBLIM1, NEXN, PLD1, APELA, PDZRN3, GCC1, FSCN3, ARF5, RAB11FIP3,
NR5A2, NMNAT3, ZACN, GALR2, LRBA, SMIM3, PLAAT5, BCO1, FOXRED2, TUSC2, VIL1, LYZL6, VAMP5, MTUS1, SNTB1, AQP8, SYNPO, SLC38A3, ARHGAP18, GDAP1, HNF4A, FKTN, ELP6, MAS1, THAP12,
GVQW3, YBX3, IL19, IL10, SLCO2B1, PPP1R18, NRM, NHSL3, LARP1, CMTM8, BANF2, DENND2B, SIRT4, BCL6, BAIAP2, TGIF1, QSOX1, DLG2, BCAR3, PLEC, TOM1L1, MTRNR2L9, RASSF10, NDFIP1, COLEC11,
CLPS, PSEN2, CD40, SLC1A7, AP5S1, C3orf52, DCSTAMP, CDC42EP4, ADCK1, RGS12, NFKBIL1, DDX39B, ATP6V1G2, GCA, BEST3, PIAS1, TPCN1, PPFIA3, C19orf73, COL2A1, SLC25A23, CRB3, SPINT2, IQGAP1, DCBLD1,
IFRD1, GALC, LAMB3, TIE1, IFI44L, AXIN2, SPATA2, PXN, WNT10B, AMT, ZC3H7A, ERICH6B, NUDT2, DFFB, CEP104, ACAD9, RASA3, CBFA2T2, KDM5B, ZNRF3, ECE1, ADRA1A, RUFY4, DHRS4, ATP6V0C,
SLC5A9, TBC1D22A, PLA2G10, RAB11FIP1, BATF2, CHRDL2, PARVA, POU2F2, TSLIG3B, PCDH15, IL17C, PRSS1, CELA3A, SH2D3A, GIT1, ANKRD13B, GRAMD1C, ASIP, CACHD1, UBE2V1, PHC2, SHANK2, TACSTD2, THAP11, NUTF2,
CENPT, FBXO10, ZNF615, RWDD3, HUNK, KRTAP5-10, ID3, ELOVL7, NANOG, CHD4, KRT19, KCNE5, ANKRD63, PRDM2, CSNK1G2, SACK1G, HSPB8, PTGES2, GATM, CBL, SHROOM2, NOL11, LMO4, PLEKHB1, PRPH,
KLF3, CTRB1, RPGRIP1L, MYCN, FTO, UCKL1, MYRF, LIPK, CYP19A1, NOM1, AURKAIP1, NSUN5, CEP41, IQCB1, EAF2, SLC20A2, MARK2, ARHGEF10L, OTOS, COPS9, COL21A1, STARD13, RNASE7, RNASE13, PHACTR1,
CFAP221, ZFC3H1, THAP2, HMSD, ERGIC1, TP53INP1, DSC2, TBC1D16, RAB17, CHN2, SEC23B, ANKRD28, BCL11B, TLE4, PPP2R1B, ABAT, ARHGEF1, CYSTM1, BMP7, BANP, GCNT1, GFRA3, HAPLN2, TCF4, LPIN2,
HSPA4L, IST1, GPR39, ARHGEF38, SPRR2F, VPS35L, SPX, IL32, CIROZ, SEZ6L, EHF, CRACR2A, SLC46A1, CSMD3, GNA12, IER3IP1, YPEL1, SIT1, TUBGCP5, PEX16, LARGE2, ESRP1, MSH2, CELA3B, MMP15,
GATA4, FRMPD1, CCDC149, DHRS2, CD8A, TCIRG1, H1-0, GCAT, F11R, LAP3, CCDC88B, PRPF19, ACVR1, ZBTB16, SLIT2, PACSIN2, SEMA6D, CRB2, C10orf120, KIF1A, NOVA1, MED13, DEDD, SLC4A8, GALNT6,
ZDHHC14, CAMK1D, SUPT5H, HDGF, TDRKH, SHOC1, DIMT1, MGAT3, ENTPD8, ERCC1, LRRC74A, PAX2, ZNF93, AMER3, LDB3, MPP7, NEK2, ZNRF2, TMEM217, TBC1D22B, MFSD8, ABHD18, SNX25, SHCBP1, MRPL34,
DDA1, ABHD8, MAFG, TSPAN12, FZD4, GOLIM4, SATB1, FAM107B, MVB12A, OGG1, PTER, SAPCD2, PEX26, ZBTB47, YPEL2, SERPINB6, PRRT1B, SEC16A, EEF1AKMT2, PRDM13, TMEM278, ANKRD65, PRR15, HES1, BAALC,
SND1, PDE6A, ID1, TMEM9, POLR3E, MIGA1, ADAMTS15, PDE5A, PGAP6, ERBB3, NAA35, NFE2, LBX1, CC2D1A, BRME1, ZRANB3, R3HDM1, NCDN, KIAA0319L, SETD6, LRIG1, UBR1, RALGDS, USP35, KCTD21,
GSE1, FBN3, CNOT11, AHCY, ANK2, ZNF70, VPREB3, TMEM82, SLC25A34, DNMT3B, CLDN4, COL23A1, ELF3, DLL4, UPK3A, DPP3, CLDN10, TRPM1, RBM4B, ETV3L, CHAF1B, LYPD5, SLF2, GRAMD4, ZDHHC12,
PRDM1, ARNT, UCHL3, COMMD6, VEZT, TRIM45, FGD6, FBXO44, FBXO2, CIMIP5, RAP2B, ZNF181, MUC12, KIAA0930, FOXP1, GFI1, CNP, FYRD1, ETV2, COX6B1, CHMP4B, SNUPN, CHST13, ZNF423, PPP5D1P,
HNRNPD, CALM3, UBA2, TFRC, DIXDC1, SMIM19, RPRML, PKNOX2, ARHGEF2, CXCR5, ARL4A, MICOS10-NBL1, MICOS10, ABCB10, SLC16A6, RAB11B, ARSG, PRKCD, TSGA10, C2orf15, TRIM14, TFF3, SNAI3, DICER1, CSN3,
SULF2, NKD2, SREBF1, GATA6, FAM219A, DNAI1, PEMT, ODC1, DENND10, BFSP1, FA2H, ADPRHL1, TMPRSS3, ZNF524, FIZ1, ETFB, PPM1B, ATP2C2, ARHGEF7, ZNF383, YIF1A, TMEM151A, ENTPD6, R3HDM4, KISS1R,
TPGS1, BARHL1, ANTKMT, TAF6L, ZC4H2, HAP1, SBK1, ZBTB34, CDC25B, ADD3, EVI5, MTRNR2L10, CXorf58, ID2, BSPRY, TBC1D10B, MYL11, SEMA6A, KRTAP5-11, TMED1, SEC22C, CD99, OPA3, ONECUT1, SLC45A4,
SLC25A51, MSRB1, HEMGN, CRKL, CALHM2, TFAP4, PIK3IP1, LRRC45, CENPX, KRTAP5-8, HES6, CTRB2, KANK2, ELMO1, UGT2A3, NECTIN3, CLDN15, TRIM62, LYPD6B, BRSK2, ZNF396, VWA5A, RMND5B, WSCD1, NIBAN1,
FGFR3, TBC1D8, YPEL3, TBX6, KCNJ5, KIAA1217, WBP1L, LAPTM4B, ZNF26, MAP2K4, HACL1, BTD, PNMA8B, PHLDA2, FAM120B, FAHD2A, ZAP70, SPDYE14, SPDYE10, SOCS1, SNTB2, TRIP11, PARP8, DLL1, CACNB2,
B4GALNT4, LOC102724951, LOC102724843, LOC102724219, GRHL3, SCOC, MYZAP, GCOM1, UBE2D3, PRKCQ, KRT15, CLCN4, SIPA1L2, PALLD, ITGB6, FHL2, CD274, RNASET2, VASP, NDUFA6, AGAP11, ADIRF, USP12, SLC6A12, PTMS,
ISG20, RNF212B, WDR87, TMEM63A, SIPA1L3, SEPTIN9, FNTA, TRHDE, SPACA1, EEF1A2, BRINP1, ZNF775, SPAST, FAM3A, MXRA7, CPVL, NRG2, IGF2BP2, CHST11, ZMYM2, SLC22A31, DCLRE1B, CFAP157, AP4B1, RNF11,
PPP1R37, DUX4, CNN3, ZSCAN2, MCPH1, DNAH2, ADNP2, ZNF397, TNFRSF10C, TMSB4Y, KHDRBS2, EMILIN2, FAM174B, ELF2, TUBB, MDC1, NR0B2, RBAK-RBAKDN, RBAK, CCNH, SNRNP35, LRRN4, SEL1L3, PPP3CA, SSUH2,
RRS1, RASSF4, ADHFE1, RPL34, GNB5, RABGAP1L, GP2, ANKK1, FDFT1, SEZ6L2, COXFA4, ASPHD1, DBI, C2orf76, THOP1, SGTA, ECHDC3, DSTN, ZNF451, OCM2, SPTSSB, CLYBL, SLC22A15, MTERF2, C19orf48P,
SORBS3, MKRN3, PLAC8, TLE3, SEC14L6, JAM3, GPR161, ARMC7, TTLL7, STAM, NTNG1, GSTP1, HTR1A, FBXO31, HMGN2, TEX38, ATPAF1, HDAC11, PRICKLE1, ZDHHC22, UTP18, MBTD1, ELAVL2, FXYD7, FXYD1,
SLC29A1, MYMX, DPYSL5, CHI3L2, ACY3, WASF3, SPECC1, SAV1, MYBPC2, MAFB, HEBP2, EXD2, KRTAP5-6, CTNNB1, ZNF395, TXNDC9, SERPINF1, EIF5B, NME3, MRPS34, FUOM, FKBP9, EME2, SPMIP2, STRBP,
UTP3, CSRP1, PDP2, NHLRC2, ITGB8, DCLRE1A, NCCRP1, MFSD6L, VCF1, CCDC88A, MTNAP1, FGFRL1, SLC4A2, BIRC2, TTI1, THBS3, SMIM29, RPRD1B, MTX1, GOLPH3, TP53INP2, LRRC4, ATF3, DMAP1, ZNF182,
SPACA5B, SPACA5, ZNF737, SPRING1, RNFT2, CD63, TDP2, TAAR2, LAMP1, ACOT13, RAD51D, P2RY1, FNDC8, RAD52, GNA14, TP53I13, GPANK1, C6orf47, APOM, ABHD15, MPRIP, FUT1, FGF21, SECTM1, EEIG1,
CRACR2B, SH2D2A, NTRK1, SNURF, SNRPN, LHFPL2, TUBB4B, EPHA2, APLNR, KLHL21, GYPC, ZNF48, SMARCD3, MOB4, MIDN, FAM240C, ARPP21, ZNF708, SLC25A38, PSMD8, IMMP1L, FAM199X, ELP4, SPPL2B, MYD88,
MVD, LSM7, ACAA1, SLFN13, SUSD3, MFNG, LMF1, FOS, FOXJ1, DEPP1, THAP4, IGSF11, DOC2B, CSF2, SLC35E2A, DLEU7, KRTAP5-3, CLASP2, CRACDL, DNAAF8, ANKS3, YARS2, MAMSTR, ELAPOR1, DSG4,
TC2N, TACR3, DOK7, IL17RB, DUSP9, CHDH, CAVIN2, UBE2E1, SEPTIN2, NREP, QSOX2, CDK5, SRC, TGFB2, RTTN, PITX3, GBF1, KIAA1549, AGAP3, VDAC3, TSEN34, MBOAT7, BAIAP2L2, CAPRIN2, HOOK1,
PTPRD, CSF3R, ZNF865, ZNF491, SYBU, SLIT3, MYO18A, SERPINI2, NR2F6, MYEF2, CTXN2, ETV4, CNDP1, ZNF25, RARRES2, SLC46A3, SLC25A1, MRPS11, MRPL46, PKM, DHX32, CYTIP, GPT2, GHRL, PRORP,
PPP2R3C, TMEM125, DAXX, MMP26, DIPK1B, SYT11, GON4L, NR5A1, L1CAM, SIGIRR, PCMTD1, RRP1B, MAPK8IP3, LTBP2, HSF2BP, NSMCE4A, RAB6A, DCPS, MICA, KIF21A, QTGAL, PTPN23, MAPK15, GLRX3, RAPGEF1,
TMEM121B, SLC12A6, PIGU, OSER1, MED4, CAPN5, TRIM67, MFAP3L, PTGR3, TSHZ1, LFNG, KEAP1, GDF15, SEMA3D, TSLIG3C, TMEM233, NOL4L, RWDD2A, RCN1, PGM3, KAZN, CDH13, BCL2L13, AZIN1, TRIB1,
FRAS1, POM121, WEE1, STARD7, MINDY3, KIFC2, ZFTRAF1, RNF186, BICDL2, ARSA, PTK2, ZG16, OVOL1, CBLN1, BAZ2A, SLC15A4, PARD6A, HSPA8, FCHO2, C16orf86, ACD, FAF2, SIGLEC15, EPHX1, PLS3,
LSR, ZNF367, NAGPA, KDF1, APOL2, MGAT1, FADS2, FADS1, ETF1, TMEM51, HNF1B, RPIA, FGF9, MINK1, MICB, AGRN, WDTC1, RNASE1, ARHGEF4, ABHD12, WDR90, RORA, WTAP, SOD2, HEPN1
